# CBX6 (chromobox 6)

Organism: Homo sapiens
Source: ChIP-Atlas target genes
Method: ChIP-seq peaks within 5 kb of the transcription start site, averaged over public experiments; at most 1,000 genes are listed

Genes ranked by mean peak score (158):
RGPD2, RGPD1, MTRNR2L2, MSH3, DHFR, MTRNR2L10, MTRNR2L8, EMILIN2, MTRNR2L9, MTRNR2L6, MTRNR2L1, MAMDC2, TAL1, NGB, LEMD2, TLX2, C1orf198, DUX4, CCDC174, FARSA, CALR, LHX6, DMBX1, SCML1, PRKCSH,
ODAD3, MAFA, NR5A1, SLC6A20, SEC16B, PCIF1, VSX2, TMEM88, ALX3, NAA38, CYB5D1, TMEFF2, HNF1B, SP6, TMOD1, STRIP1, KRT36, GATA6, TSSK6, NDUFA13, ISG15, AGRN, GTPBP6, LHX8, FOXB2,
VAT1L, SPAAR, FOXI3, C16orf89, PSMB4, ALX1, TMEM216, POU3F1, RAB6A, COL23A1, SFRP2, PRR20E, PRR20D, PRR20C, PRR20B, PRR20A, UQCRH, LRRC41, PTMA, TLX3, PSMB6, CBX2, PRDM6, ALDH1A2, DNM2,
KLF14, HOXD13, HOXD12, MECOM, CLDN10, BARX1, SLMAP, NR6A1, PAX5, GNAL, IGF2BP3, SETDB2, CAB39L, RAB7A, PITX1, BAMBI, ATP5MF-PTCD1, ATP5MF, MCIDAS, CCNO, DCT, SART3, NUDT13, LTA4H, ISCU,
GFI1, TCF21, HOXD11, ZNF649, ZNF350, MAD1L1, NKX2-3, OPRL1, LKAAEAR1, EMX1, POLR2J3, CRK, PIH1D1, ALDH16A1, TRIM36, SLX4IP, MKKS, IGF1R, TPTEP2-CSNK1E, MAP1LC3B, FBXO31, SPATC1L, GLB1L3, CCDC124, PAX8,
LGR6, MAK, ILF2, OLIG3, GATA2, FBXO38, IL17D, EVX2, NDUFS7, ISL2, PRMT5, RAG2, IFTAP, WRAP73, TP73, RAB11A, KCTD1, MEOX2, CIAO3, RPS27, RAB13, ATF3, CXXC1, LHX9, DLX4,
FBXW10B, POU3F2, NUFIP2, POLR3E, FRAT2, TOM1L2, DRC3, SZRD1
